Organism: Homo sapiens
Source: DSigDB
Evidence: text mining of abstracts

Genes named with it (56):
- ABCA1 (ATP binding cassette subfamily A member 1): PMID 22392065, 20801892, 23268284, 21474824, 21671171, 22210452
- ACE (angiotensin I converting enzyme): PMID 21835757, 21200437, 21504246, 20433005, 24621807, 24565618
- ACE2 (angiotensin converting enzyme 2): PMID 22954122, 22954122, 23710811, 20854846, 23761674, 23103625
- ACKR5 (atypical chemokine receptor 5): PMID 23541900, 20595663, 21415842, 21415842, 22743636, 21146687
- ADIPOR1 (adiponectin receptor 1): PMID 21155820, 21155820, 22873349, 22873349, 21820685
- AGT (angiotensinogen): PMID 22890047, 24726099, 20149855, 22890312, 19896468, 22763480
- AGTR1 (angiotensin II receptor type 1): PMID 24193197, 24667764, 23763985, 22103868, 24041786, 24041786
- ALB (albumin): PMID 22679900, 20664284, 22200727, 24600204, 22560941, 23047595
- AURKB (aurora kinase B): PMID 22130396, 20477906, 24041786, 21720156, 24695083, 23838604
- BBS9 (Bardet-Biedl syndrome 9): PMID 23545562, 20185376, 22472448, 23801153, 21147310
- BCL2 (BCL2 apoptosis regulator): PMID 21320264, 24211690, 24793312, 20307515, 21825227, 24831514
- BEST1 (bestrophin 1): PMID 23833272, 22399085, 22193374, 19908072, 24067162, 24600204
- CASP3 (caspase 3): PMID 19555424, 20637184, 22940262, 24211690, 20628770, 24793312
- CBL (Cbl proto-oncogene): PMID 22193374, 22714093, 21876071, 22469105, 19118910, 24462665
- CCN2 (cellular communication network factor 2): PMID 24296617, 22949934, 22532143, 21403641, 22873349, 22873349
- CDH2 (cadherin 2): PMID 22949934, 20848133, 20015943, 21720156, 23838154
- CDT1 (chromatin licensing and DNA replication factor 1): PMID 23139136, 24554192, 19914261, 19914261, 23620485, 23620485
- CXXC1 (CXXC finger protein 1): PMID 24281041, 23171828, 21403641, 23307263, 22314223, 22210452
- CYBB (cytochrome b-245 beta chain): PMID 22890154, 21841319, 20882024, 21115000, 21381899, 22072110
- CYP2C8 (cytochrome P450 family 2 subfamily C member 8): PMID 21055146, 23033255, 20171411, 23118328, 23118328, 22360448
- DECR1 (2,4-dienoyl-CoA reductase 1): PMID 23156732, 22447170, 23443495, 23211392, 24211690, 21841319
- DIANPH: PMID 21633521, 20542468, 23073892, 18008027, 21421651, 20042665
- EDN1 (endothelin 1): PMID 20584070, 20888384, 20888384, 21817185, 23247798, 22696876
- ETV6 (ETS variant transcription factor 6): PMID 22618800, 22108089, 21656360, 20826257, 20329654, 22253423
- GP6 (glycoprotein VI platelet): PMID 21876071, 21474824, 22253423, 22253423, 22642771
- GPX1 (glutathione peroxidase 1): PMID 21054405, 20888384, 19883754, 23174956, 24831514
- GYPE (glycophorin E (MNS blood group)): PMID 22486410, 22486410, 21829131, 21829131, 21829131, 22275465
- HSD17B4 (hydroxysteroid 17-beta dehydrogenase 4): PMID 23844279, 22717420, 24719757, 24113040, 22441345, 23730647
- ICAM1 (intercellular adhesion molecule 1): PMID 24603556, 20388500, 23738781, 23738781, 22867422, 21297899
- IGKV6D-21 (immunoglobulin kappa variable 6D-21 (non-functional)): PMID 23844279, 23094638, 21762357, 24653513, 21905967, 21955225
- IL10 (interleukin 10): PMID 24118063, 24650592, 21671171, 24495792, 24831514
- IL27 (interleukin 27): PMID 23115041, 23115041, 24495792, 22184328, 22184328
- IL6 (interleukin 6): PMID 23235712, 23235712, 21876071, 23195328, 23195328, 20818485
- INS (insulin): PMID 23523138, 23197974, 23713675, 22152320, 22902874, 22561230
- ISYNA1 (inositol-3-phosphate synthase 1): PMID 19200977, 22940262, 21819444, 21156825, 21620867, 22750630
- LDHA (lactate dehydrogenase A): PMID 21399654, 20718738, 21320264, 23648312, 24211690, 24793312
- LEP (leptin): PMID 23049268, 20630944, 24490862, 23800977, 22014027, 19793594
- MAPK3 (mitogen-activated protein kinase 3): PMID 20854846, 24316465, 24695083, 24695083, 19945454, 19945454
- MMP2 (matrix metallopeptidase 2): PMID 20922537, 21054405, 24118063, 20823567, 23829789, 23829789
- MMP9 (matrix metallopeptidase 9): PMID 22714093, 24603556, 20922537, 20823567, 20145375
- MPO (myeloperoxidase): PMID 19200977, 20863214, 24118063, 23060470, 24831514
- NCF1 (neutrophil cytosolic factor 1): PMID 23156732, 24211690, 21115000, 21381899, 22210452, 21927577
- NFKB2 (nuclear factor kappa B subunit 2): PMID 21054405, 21679694, 20722567, 20628770, 22873349, 19945454
- NFKBIL1 (NFKB inhibitor like 1): PMID 21812443, 22421430, 24628404, 24628404, 21829131, 21274664
- NPHS1 (NPHS1 adhesion molecule, nephrin): PMID 23268284, 21982880, 20888384, 20729265, 19940106
- NR3C2 (nuclear receptor subfamily 3 group C member 2): PMID 20668429, 22278139, 23235363, 23615633, 20729265, 19940106
- PHETA1 (PH domain containing endocytic trafficking adaptor 1): PMID 21841463, 23648675, 24464802, 24464802, 24464802, 24751575
- PNPLA3 (patatin like domain 3, 1-acylglycerol-3-phosphate O-acyltransferase): PMID 24331136, 23235712, 23523138, 23426788, 23049268, 23731019
- PPARG (peroxisome proliferator activated receptor gamma): PMID 20079636, 21269058, 24642982, 22763480, 24967411, 23426788
- ROCK1 (Rho associated coiled-coil containing protein kinase 1): PMID 23975680, 24143119, 21421651, 23115041, 20037602
- SERPINB2 (serpin family B member 2): PMID 24352213, 24352213, 21796128, 20722567, 20722567, 21640075
- SHBG (sex hormone binding globulin): PMID 22717420, 24113040, 22441345, 23730647, 22458741, 24759124
- SLC2A4 (solute carrier family 2 member 4): PMID 23238297, 23137106, 21155820, 22873349, 21514293
- SLC7A1 (solute carrier family 7 member 1): PMID 22940262, 22774400, 23750309, 24211690, 22867422, 20307515
- TNF (tumor necrosis factor): PMID 20595663, 23235712, 22152320, 23290159, 22743636, 22743636
- VCAM1 (vascular cell adhesion molecule 1): PMID 21876235, 23738781, 23738781, 24994548, 24994548, 22314223

Compound: Telmisartan
